PMC7782476-41467 2020 20434 MOESM7 ESM.xlsx-KLF14 String Interactions-Node1 KLF14
Homo sapiens, Enrichr library Rummagene transcription factors

Study: PMC7782476
Set type: gene sets mined from supplementary tables of open-access papers
Resource: https://rummagene.com/

Genes (136):
ADAMTS9 ADCY5 ADIPOQ AGMO AKAP9 AKT1 AKT2 AMER3 ARAP1 ARCN1 AXIN2 C2CD4A C2CD4B CAMK1D CCP110 CDC123 CDC20 CDK1 CDKAL1 CEBPB CEP135 CEP152 CEP192 CEP63 COG2
COPA COPB2 COPE COPG1 COPG2 COPZ1 COPZ2 CPAP CREBBP CTLA4 CTNNB1 DEGS1 DEGS2 DGKB DUSP9 EGF ELOVL2 ELOVL5 EP300 FHL2 FOXP3 FTO GCG GRB2 HDAC1
HDAC2 HDAC3 HHEX IFNG IGF1 IGF1R IGF2BP2 IL2 IL2RA ING2 INS INSR IRS1 IRS2 JAK2 JAZF1 KCNE1 KCNE2 KCNE3 KCNJ2 KIF11 KIF14 KIF20A KIF4A KIF4B
KLF14 LEP MAPK14 MAPK8 MKLN1 MTNR1B MTOR NAGK NCOA1 NCOA2 NCOR1 NCOR2 NFATC2 NLK PDX1 PGM3 PHF12 PIK3R1 PLIN1 PLK1 PLK4 PPARG PPARGC1A PRC1 PTPN1
PTPN11 RXRA RXRB RXRG SAP130 SAP18 SAP30 SAP30L SFMBT1 SH2B2 SH3GLB2 SHC1 SIN3A SLC30A8 SOCS3 SPTLC3 SPTSSA SPTSSB STIL SUDS3 TCF7L2 THADA TLE1 TLE3 TLE4
TNFRSF18 TP53 TP53INP1 TPX2 TRIM59 TSGA13 TSPAN8 TYW1 TYW1B ZBED3 ZFAND6
